Organism: Homo sapiens
Source: KEA3, ARCHS4.coexp library
Content: genes co-expressed with the kinase across public RNA-seq samples

Co-expressed genes (300):
CDKN3, SLC16A1, HNRNPC, CKS1B, SASS6, DHX15, ANP32A, SERBP1, RAD21, RACGAP1, UBE2C, CCNA2, HMMR, SMC3, LARS1, CBX3, PAICS, MDC1, KDM1A, HSP90AB1, HELLS, PSIP1, CCT7, HSPA9, CDC7,
NUSAP1, CDCA2, LMNB1, HSPD1, DIAPH3, MCM4, ILF2, PFAS, ARHGAP19, KPNB1, BUB1, XPO5, ZWINT, CDCA8, XRCC5, CBX2, CDC6, CKAP5, FEN1, HSPA8, CKS2, HMGB2, CDC20, PRKDC, DHX9,
HNRNPL, IGF2BP3, ATAD2, NUP205, DHFR, LIN28A, NCAPG2, NUP155, SPDL1, GART, LDHB, DDIAS, SACK1D, SF3B3, NUDT21, PRC1, KIF11, DSCC1, CDCA7L, MCM5, MTFR2, KIF14, GTSE1, POLQ, ILF3,
RUMY1, ECT2, TUBB, TUBA1B, RPL4, KIFC1, CCNB1, AHCY, IQGAP3, ARHGAP11A, CDC25C, HMGB3, SGO2, RFC3, PCNA, IPO5, AURKB, WDHD1, CDC45, CKAP2L, SET, NUCKS1, CENPA, CCT4, SKA3,
FANCD2, EXO1, RAD51AP1, KIF23, RBM12, LMNB2, POLR3G, CCT8, ESPL1, TROAP, CCT3, NEIL3, KIF4A, IMPDH2, HJURP, TICRR, TRIP13, TMPO, DEK, KIF18A, TOP2A, NOLC1, ANLN, BIRC5, DDX11,
RCC2, CKAP2, POC1A, GINS1, CENPO, CCNB2, DSN1, CCT2, RUMY3, DNMT3B, RUMY2, CENPN, POLD1, DNA2, SMC2, DEPDC1, CDK1, E2F8, SKP2, NCAPD2, KIF20B, SPAG5, KIF22, XPO1, VRK1,
DARS2, RRP1B, KNL1, L1TD1, PTGES3, MCM6, HEATR1, ABCE1, CTPS1, NASP, PBK, CCNF, CEP55, GMNN, CIP2A, G3BP1, SFPQ, EIF3B, PARP1, DEPDC1B, NSD2, ORC1, RFC4, PHC1, CRIPTO,
FANCI, UBE2T, CSE1L, LIN28B, TPX2, SUPT16H, TYMS, XPOT, PLK1, MSH6, HNRNPA2B1, KPNA2, ASPM, CAD, POLE, USP1, NDC1, NDC80, CENPE, CCT6A, MCM7, HNRNPA1, VRTN, SMC1A, CHAF1A,
LRPPRC, INCENP, PDCD11, FOXM1, CENPF, TFDP1, SHCBP1, NPM1, JPT2, BORA, MAD2L1, SYNCRIP, NCAPH, MELK, RAD54L, MCM10, PIMREG, UBA2, DLGAP5, KIF20A, MTHFD1, YBX1, CDCA5, SMC4, USP44,
NEMP1, TTK, QSER1, XRCC6, KIF2C, SEPHS1, TCF3, STIL, CDCA7, MSH2, RAN, DDX21, FBXO5, TCP1, DTL, ANAPC1, NCAPG, TIMELESS, CCT5, MCM3, HMGB1, ERCC6L, CNOT1, IGF2BP1, GMPS,
CDCA3, MYBL2, AURKA, NEK2, HASPIN, RUMY4, OIP5, RRM2, MIS18A, BLM, TRIM28, SSRP1, NONO, IPO7, PARPBP, SAE1, TACC3, SINHCAF, HNRNPF, BRCA1, CAPRIN1, RCC1, TARS1, RRM1, HNRNPU,
MDN1, CHEK1, STIP1, NCAPD3, CDC25A, KNSTRN, TTF2, RAD54B, HMGA1, TRIM71, HNRNPAB, LARP1, H2AZ1, CENPU, BUB3, PA2G4, SMARCC1, TCF19, HNRNPD, SGO1, PLK4, SRSF1, NUF2, MASTL, MTHFD2

Kinase: BUB1B (BUB1 mitotic checkpoint serine/threonine kinase B)
